microRNA set: Nucb1
Species: Mus musculus
Database: miEAA, miRTarBase mature

microRNAs (1):
- mmu-miR-199a-5p
